clathrin adaptor activity
Homo sapiens, Harmonizome dataset GO Molecular Function Annotations 2023

The binding activity of a molecule that brings together clathrin and one or more other molecules, permitting them to function in a coordinated way. (Gene Ontology, GO_0035615)

Link: http://amigo.geneontology.org/amigo/term/GO:0035615
Set type: molecular function
Association: gene-molecular function associations from curated gene annotations
Measurement: association by literature curation

Genes (15):
- AP2B1 (adaptor related protein complex 2 subunit beta 1)
- AP1M2 (adaptor related protein complex 1 subunit mu 2)
- STON1 (stonin 1)
- STON2 (stonin 2)
- AP2S1 (adaptor related protein complex 2 subunit sigma 1)
- AP2A2 (adaptor related protein complex 2 subunit alpha 2)
- AP1M1 (adaptor related protein complex 1 subunit mu 1)
- LDLRAP1 (low density lipoprotein receptor adaptor protein 1)
- HIP1 (huntingtin interacting protein 1)
- AP1G1 (adaptor related protein complex 1 subunit gamma 1)
- HIP1R (huntingtin interacting protein 1 related)
- AP2M1 (adaptor related protein complex 2 subunit mu 1)
- DAB2 (DAB adaptor protein 2)
- AP2A1 (adaptor related protein complex 2 subunit alpha 1)
- AP1G2 (adaptor related protein complex 1 subunit gamma 2)
